# DNMT1 (DNA methyltransferase 1)

Organism: Homo sapiens
Source: ChEA3 tissue library, heart
Content: genes co-expressed with the factor in samples of this tissue

Co-expressed genes (300):
ABL2, NCAPD2, TRRAP, DIP2B, POLR3K, DDX56, G2E3, TSEN54, MAP4K2, INO80, SPTA1, RP11-146N23.1, TPT1P5, CTD-2206N4.4, CYP3A4, NBPF25P, ABTB3, ATRIP, FUBP3, GNL2, KAT6A, CPLANE1, SH3GL1, NPHP1, PSMD9,
SGMS1, USP5, URB1, PAQR5, FBXO8, PIGH, BMP2K, ADSS2, MAEA, SPECC1, MTPN, PELO, PIM1, GABPB2, CDC42SE2, MIMS1, WDR82, TMEM167B, ARID3B, ATP6V1C1, FRMD4A, SLC35E1, SF3B3, CAND1, AASS,
TRIP12, MAD2L1, PPM1G, ZNF384, ADNP2, PDXK, GOLM1, RAB11FIP4, PHKB, WDR54, TGS1, FAM117B, ELOVL7, COL9A1, RAC3, EGLN3, SLC44A1, NAP1L1, GUCY1A1, PARPBP, PLEKHG3, ELAVL1, EYA3, IFT81, NFX1,
RRP1, KDM3B, RO60, EPOR, SAFB, PPHLN1, ZNF282, GPBP1L1, RBM10, TUBG1, ZNF789, H1-5, TXNDC12, GNL3LP1, AHCY, PRSS27, C17orf75, ZNF567, STON2, BIRC5, ZC3HAV1, MTND5P29, CXorf38, TUBAP2, G3BP2,
CHTF8, SPACA6, ZNF417, WDR83, CTC-281F24.3, EXD3, CCDC87, ABCB10, POLR3G, ACTG1P12, TPT1P9, RP11-248E9.7, TREML1, AL353662.1, RHCE, CTD-2521M24.4, CEP126, DAPK1, PPIL6, EIF4G3, TMSB4XP4, LAT, MNDA, MTND5P11, STK10,
SRP19, WHAMMP3, PCLAF, UTP23, STEEP1, ESPL1, CKAP2, TXNL4B, DHFR, WDR24, UBXN11, JSRP1, CWF19L1, TSPAN3, PBRM1, H2BC18, ELK1, NCAPH, NAMPTP1, RNF169, SLC24A3, NRF1, SEPTIN7P2, KIF4A, ZNF800,
ZNF891, TIMELESS, IRGQ, CDC25A, RHBDD1, FARSB, KLF3, UBXN6, PSMD11, MEMO1, KIF2A, WDR90, LRRC37A3, FOXM1, TSPAN33, RBM39, CFAP69, GIN1, GSE1, EPS15, CAB39, RRM2, CDC6, FANCA, VPS13A,
VKORC1L1, LMNB1, GINS1, PIAS1, EXOC4, SLC35B1, MCM10, EXO1, MPPE1, HACD2, PPBP, MYBL2, MCM6, CDC45, MTCO1P42, BUB1B, DNM3, GTSE1, GTF2A2, MEX3A, SLC10A3, GINS2, CCNB2, CDCA7, EZH2,
KCNJ5, FZR1, RNPEPL1, RAD54L, DTL, HIC2, FANCD2, CIT, RMI2, ZNF160, SPAG5, UGT3A2, VANGL2, HASPIN, DEPDC1B, FANCI, CDC25C, HJURP, TYMS, KIF23, MCM2, SCYL2, PLEKHM3, ZWINT, CDCA8,
CEP72, CHEK1, SKA1, CDCA5, PSMC2, POLE, DDIAS, KIF20A, ORC1, PASK, FBXO5, SKA3, RFWD3, RIBC2, MALSU1, TTLL4, H2AC6, DLGAP5, ZMYM2, FERMT3, CDCA3, VMA12, EIF4E, STIL, HMGB3,
DDI2, RPL6, PRIM1, SALL1, NKAIN1, ZNF93, SINHCAF, DNAJB14, SMARCA4, TMEM209, NUP210, INAVA, ST8SIA3, RAD51AP1, TRIM71, NBPF9, PLK4, SACK1D, MCM7, PAICS, MASTL, TRIP13, RPL5, ASPA, NEMP1,
KDM1A, STMP1, CCNB1, TGFB1, NINL, SPDL1, SEPTIN3, DDX11, SMAD4, RANGAP1, SEC11A, H2AZ1, LIG1, CDCA4, CCDC34, CSRP2, LRBA, CGN, JCAD, ARHGAP19, RACGAP1, WDR7, CCNA2, NUCLEOLIN, RNASEH1P1
